Organism: Rattus norvegicus
Source: Gene Ontology annotations
Aspect: molecular function
Evidence codes: IDA direct assay; IEA electronic annotation; ISO sequence orthology; ISS sequence or structural similarity

Genes annotated directly (5):
- Gucy1b2 (guanylate cyclase 1 soluble subunit beta 2): enables, IDA PMID:17098738
- Gucy1a1 (guanylate cyclase 1 soluble subunit alpha 1): enables, IDA PMID:17098738
- Gucy1b1 (guanylate cyclase 1 soluble subunit beta 1): enables, IDA PMID:17098738
- Cbs (cystathionine beta synthase): enables, IEA; ISO
- Thap4 (THAP domain containing 4): enables, ISS; IEA; ISO

GO term: nitric oxide binding
Binding to nitric oxide (NO).
Identifier: GO:0070026
Synonyms: nitrogen monoxide binding; nitrosyl binding; NO binding
Parent terms: is a small molecule binding
